NKX2-4 (Homo sapiens): relations recorded in curated interaction databases

NKX2-4 interacts with AIM2 (IntAct/BioGRID) [PMID 25665578]; ARGLU1 (IntAct) [PMID 30698747]; CIC (BioGRID) [PMID 29844126]; ETV7 (IntAct/BioGRID) [PMID 35140242]; NFIB (IntAct/BioGRID) [PMID 35140242]; NKX2-5 (IntAct/BioGRID) [PMID 35140242]; NOTO (IntAct/BioGRID) [PMID 32296183]; PAX2 (IntAct/BioGRID) [PMID 35140242]; PAX8 (IntAct/BioGRID) [PMID 35140242]; PYHIN1 (BioGRID) [PMID 25665578]; SOX17 (IntAct/BioGRID) [PMID 35140242]; SP7 (IntAct/BioGRID) [PMID 35140242]; TBR1 (IntAct/BioGRID) [PMID 35140242].